Organism: Mus musculus
Source: MSigDB 2026.2.Mm, Mammalian Phenotype Ontology

Members (5):
- Cnbp (cellular nucleic acid binding protein)
- Cripto (cripto, EGF-CFC family member)
- Dync2li1 (dynein cytoplasmic 2 light intermediate chain 1)
- Hhex (hematopoietically expressed homeobox)
- Zfp568 (zinc finger protein 568)

Set: MP_ABNORMAL_ANTERIOR_DEFINITIVE_ENDODERM_MORPHOLOGY
any structural anomaly of the mesendoderm which first migrates from the node and evolves into the foregut, from which pancreas, liver and lungs will eventually emerge
Exact source: MP:0008926
